embryonic pattern specification
Rattus norvegicus, Gene Ontology annotations

The process that results in the patterns of cell differentiation that will arise in an embryo.

Identifier: GO:0009880
Parent terms: is a pattern specification process; part of embryo development
Child terms with annotated genes: embryonic axis specification (45); somite specification (4); blastoderm segmentation (22)
Aspect: biological process
Evidence codes: IBA biological aspect of ancestor; ISO sequence orthology; ISS sequence or structural similarity

Genes annotated directly (7):
- Erbb4 (erb-b2 receptor tyrosine kinase 4): involved in, ISS; ISO
- Zic3 (Zic family zinc finger 3): involved in, ISO
- Smad1 (SMAD family member 1): involved in, ISS
- Dop1b (DOP1 leucine zipper like protein B): involved in, ISO
- Smad5 (SMAD family member 5): involved in, ISS
- Lhx1 (LIM homeobox 1): acts upstream of or within, ISO | involved in, ISS
- Nanog (Nanog homeobox): involved in, ISO

Genes annotated directly: acts upstream of or within, ISO (16):
Bmp7, Disp1, Efnb1, Fgf10, Fgfr2, Ihh, Lrp6, Nodal, Noto, Ooep, Pgap1, Satb2, Sim2, Smad2, Smad3, Tfap2a

Genes annotated directly: involved in, IBA (4):
Cdx2, Cdx4, Meis2, Ripply1

Further genes annotated to more specific terms (49):
- C2cd3 (C2 domain containing 3 centriole elongation regulator)
- Chrd (chordin)
- Chrdl1 (chordin-like 1)
- Cited1 (Cbp/p300 interacting transactivator with ED-rich tail 1)
- Cobl (cordon-bleu WH2 repeat protein)
- Cripto (cripto, EGF-CFC family member)
- Ctnnb1 (catenin beta 1)
- Dll1 (delta like canonical Notch ligand 1)
- Epb41l5 (erythrocyte membrane protein band 4.1 like 5)
- Foxa2 (forkhead box A2)
- Frat1 (FRAT regulator of WNT signaling pathway 1)
- Frs2 (fibroblast growth factor receptor substrate 2)
- Fzd5 (frizzled class receptor 5)
- Gdf3 (growth differentiation factor 3)
- Kdm6a (lysine demethylase 6A)
- LOC100360522 (ribosomal protein P1-like)
- Meox1 (mesenchyme homeobox 1)
- Meox2 (mesenchyme homeobox 2)
- Mesp1 (mesoderm posterior bHLH transcription factor 1)
- Mesp2 (mesoderm posterior bHLH transcription factor 2)
- Nckap1 (NCK-associated protein 1)
- Neurog1 (neurogenin 1)
- Nrarp (Notch-regulated ankyrin repeat protein)
- Nrp1 (neuropilin 1)
- Nrp2 (neuropilin 2)
- Otx2 (orthodenticle homeobox 2)
- Pcsk6 (proprotein convertase subtilisin/kexin type 6)
- Pld6 (phospholipase D family, member 6)
- Ptch1 (patched 1)
- Ripply2 (ripply transcriptional repressor 2)
- Rplp1 (ribosomal protein lateral stalk subunit P1)
- Sema3a (semaphorin 3A)
- Sema3f (semaphorin 3F)
- Smad4 (SMAD family member 4)
- Smad6 (SMAD family member 6)
- Stil (STIL, centriolar assembly protein)
- Tasor (transcription activation suppressor)
- Tbx3 (T-box transcription factor 3)
- Tbx6 (T-box transcription factor 6)
- Tcf7l1 (transcription factor 7 like 1)
- Tdrd5 (tudor domain containing 5)
- Tdrd6 (tudor domain containing 6)
- Tdrd7 (tudor domain containing 7)
- Tifab (TIFA inhibitor)
- Tmed2 (transmembrane p24 trafficking protein 2)
- Wnt1 (Wnt family member 1)
- Wnt5a (Wnt family member 5A)
- Wnt7a (Wnt family member 7A)
- Wt1 (WT1 transcription factor)
